Organism: Homo sapiens
Source: miEAA, NPInter mature

microRNAs (23):
- hsa-miR-1233-3p
- hsa-miR-1287-5p
- hsa-miR-129-2-3p
- hsa-miR-1291
- hsa-miR-146b-3p
- hsa-miR-186-3p
- hsa-miR-18a-3p
- hsa-miR-18b-3p
- hsa-miR-3174
- hsa-miR-34a-3p
- hsa-miR-34b-3p
- hsa-miR-34c-3p
- hsa-miR-378a-3p
- hsa-miR-4252
- hsa-miR-449a
- hsa-miR-449b-3p
- hsa-miR-449c-3p
- hsa-miR-450b-3p
- hsa-miR-496
- hsa-miR-548a-3p
- hsa-miR-548s
- hsa-miR-570-3p
- hsa-miR-892b

microRNA set: IL10RB
